Organism: Pseudomonas aeruginosa PAO1
Source: Gene Ontology annotations
Aspect: biological process
Evidence codes: IEA electronic annotation

Genes annotated directly (1):
- gpsA: involved in, IEA

GO term: glycerol-3-phosphate biosynthetic process
The chemical reactions and pathways resulting in the formation of glycerol-3-phosphate, a phosphoric monoester of glycerol.
Identifier: GO:0046167
Synonyms: glycerol-3-phosphate anabolism; glycerol-3-phosphate biosynthesis; glycerol-3-phosphate formation; glycerol-3-phosphate synthesis
Parent terms: is a glycerol-3-phosphate metabolic process; is a organophosphate biosynthetic process; is a carbohydrate derivative biosynthetic process
